# ELMO1

Organism: Homo sapiens
Source: Enrichr library BioPlex 2017
Set type: proteins that physically interact with the named protein or belong to its complex
Resource: http://bioplex.hms.harvard.edu/

Genes (10):
MED31, DOCK5, DOCK4, CALML3, ELMO2, ZNF398, DOCK3, DOCK1, ELMO3, USP4
